oxoglutarate dehydrogenase complex
Sus scrofa, Gene Ontology annotations

A multi-enzyme complex that catalyzes the oxidative decarboxylation of alpha-ketoglutarate (also known as 2-oxoglutarate) to form succinyl-CoA. The complex comprises multiple copies of three enzymes referred to as E1, E2 and E3: oxoglutarate dehydrogenase (lipoamide) (E1), dihydrolipoamide S-succinyltransferase (E2) and dihydrolipoamide dehydrogenase (E3). Additional proteins may also be present.

Identifier: GO:0045252
Synonyms: alpha-ketoglutarate dehydrogenase complex; dihydrolipoamide S-succinyltransferase complex; KGDHC
Parent terms: is a tricarboxylic acid cycle heteromeric enzyme complex; is a alpha-ketoacid dehydrogenase complex; is a transferase complex
Aspect: cellular component
Evidence codes: IBA biological aspect of ancestor; IEA electronic annotation; ISS sequence or structural similarity

Genes annotated directly (7):
- ABHD11 (abhydrolase domain containing 11): part of, IEA
- OGDHL (oxoglutarate dehydrogenase L): part of, IBA
- DLST (dihydrolipoamide S-succinyltransferase): part of, IEA; ISS
- KGD4 (alpha-ketoglutarate dehydrogenase subunit 4): part of, IBA; IEA
- DLD (dihydrolipoamide dehydrogenase): part of, IBA; IEA; ISS
- OGDH (oxoglutarate dehydrogenase): part of, IEA; IBA
- KAT2A (lysine acetyltransferase 2A): colocalizes with, IEA
